hereditary spastic paraplegia 8
Drosophila melanogaster, Alliance of Genome Resources disease annotations

A hereditary spastic paraplegia that has material basis in mutation in the KIAA0196 gene on chromosome 8q24.

Identifier: DOID:0110823
Synonyms: autosomal dominant spastic paraplegia 8; autosomal dominant spastic paraplegia type 8; spastic paraplegia 8; spastic paraplegia type 8; SPG 8; SPG8
Parent terms: is a autosomal dominant disease; is a hereditary spastic paraplegia
Evidence codes: IEA electronic annotation

Associated genes (1):
- Strump (Strumpellin): implicated via orthology, IEA based on WASHC5 (Hsa), Washc5 (Mmu)
